# cAMP-dependent protein kinase inhibitor activity

Organism: Gallus gallus
Source: Gene Ontology annotations
Aspect: molecular function
Evidence codes: IBA biological aspect of ancestor; IEA electronic annotation

Binds to and stops, prevents or reduces the activity of a cAMP-dependent protein kinase.

Genes annotated directly (8):
- PKIG (protein kinase (cAMP-dependent, catalytic) inhibitor gamma): enables, IEA
- A0A8V0YBG2: enables, IEA
- PRKAR2B (protein kinase cAMP-dependent type II regulatory subunit beta): enables, IBA; IEA
- PKIB (protein kinase (cAMP-dependent, catalytic) inhibitor beta): enables, IEA; IBA
- PKIA (protein kinase (cAMP-dependent, catalytic) inhibitor alpha): enables, IEA; IBA
- PRKAG2 (protein kinase AMP-activated non-catalytic subunit gamma 2): enables, IEA
- PRKAR1A (protein kinase cAMP-dependent type I regulatory subunit alpha): enables, IBA; IEA
- PRKAR2A (protein kinase cAMP-dependent type II regulatory subunit alpha): enables, IBA; IEA

Identifier: GO:0004862
Parent terms: is a cAMP-dependent protein kinase regulator activity; is a protein serine/threonine kinase inhibitor activity
